Haloarcula japonica DSM 6131: curated Gene Ontology annotations
Source: UniProt-GOA
Evidence codes: IDA direct assay; IMP mutant phenotype; ISS sequence or structural similarity; NAS non-traceable author statement

amylopectin catabolic process (biological process, GO:2000897)
- malA (Alpha-amylase MalA): involved in, IDA PMID:23391916

carbohydrate catabolic process (biological process, GO:0016052)
- malA: involved in, IDA PMID:23391916

carotenoid biosynthetic process (biological process, GO:0016117)
- crtD (Carotenoid 3,4-desaturase): involved in, IMP PMID:25712483
- cruF (Bisanhydrobacterioruberin hydratase): involved in, IMP PMID:25712483

glycogen catabolic process (biological process, GO:0005980)
- malA: involved in, IDA PMID:23391916

glycogen metabolic process (biological process, GO:0005977)
- malA: involved in, IDA PMID:23391916

regulation of cell shape (biological process, GO:0008360)
- csg (Cell surface glycoprotein): involved in, NAS PMID:9680334

starch catabolic process (biological process, GO:0005983)
- malA: involved in, IDA PMID:23391916

S-layer (cellular component, GO:0030115)
- csg: located in, NAS PMID:9680334

cytoplasm (cellular component, GO:0005737)
- malA: located in, IDA PMID:23391916

plasma membrane (cellular component, GO:0005886)
- csg: located in, ISS

alpha-1,4-glucosidase activity (molecular function, GO:0004558)
- malA: enables, IDA PMID:23391916

alpha-amylase activity (molecular function, GO:0004556)
- malA: enables, IDA PMID:23391916

hydro-lyase activity (molecular function, GO:0016836)
- cruF: enables, IDA PMID:25712483

oxidoreductase activity, acting on the CH-CH group of donors (molecular function, GO:0016627)
- crtD: enables, IDA PMID:25712483
